Organism: Rattus norvegicus
Source: Gene Ontology annotations
Aspect: molecular function
Evidence codes: IEA electronic annotation; ISO sequence orthology

Genes annotated directly (3):
- Adipor1: enables, IEA; ISO
- Adipor2: enables, IEA; ISO
- Cdh13 (cadherin 13): enables, ISO

GO term: adiponectin binding
Binding to adiponectin, a protein hormone produced by adipose tissue that modulates a number of metabolic processes, including glucose regulation and fatty acid catabolism.
Identifier: GO:0055100
Parent terms: is a protein binding; is a hormone binding
